Senior-Loken syndrome 9
Xenopus laevis, Alliance of Genome Resources disease annotations

A Senior-Loken syndrome characterized by early-onset nephronophthisis and pigmentary retinopathy that has material basis in homozygous or compound heterozygous mutation in the TRAF3IP1 gene on chromosome 2q37.

Identifier: DOID:0061283
Synonyms: SLSN9; TRAF3IP1-RELATED CONDITION; TRAF3IP1-RELATED DISORDERS
Parent terms: is a Senior-Loken syndrome
Evidence codes: IEA electronic annotation

Associated genes (2):
- itf54.L (intraflagellar transport 54 L homeolog): implicated via orthology, IEA based on IFT54 (Hsa)
- itf54.S (intraflagellar transport 54 S homeolog): implicated via orthology, IEA based on IFT54 (Hsa)
